Ciliopathies
Homo sapiens, Harmonizome dataset DisGeNET Gene-Disease Associations

Link: https://www.disgenet.org/browser/0/1/0/C4277690
Set type: disease
Association: gene-disease associations curated from genetic association studies
Measurement: genetic association by data aggregation from genome-wide association and other genetic association studies

Genes (236):
ACTB, ACVR1, ACVR2B, ADAMTS9, ADGRV1, AGXT, AHI1, AIPL1, ALMS1, ARL13A, ARL13B, ARL2BP, ARL6, ARMC9, ATR, ATXN10, B3GNT1, B3GNT2, B9D1, B9D2, BBS1, BBS10, BBS12, BBS2, BBS4,
BBS5, BBS7, BBS9, BICC1, BUB1B, C2CD3, CC2D2A, CCDC28B, CCDC39, CCDC40, CCL2, CCND1, CDH23, CDK10, CENPF, CEP104, CEP120, CEP164, CEP19, CEP20, CEP290, CEP350, CEP41, CEP43, CEP55,
CEP72, CETN2, CFAP410, CFTR, CHTOP, CIBAR1, CILK1, CIMAP3, CLRN1, CPLANE1, CPLANE2, CRB1, CRB2, CRELD1, CRX, CSPP1, CTNNB1, DAP, DCDC2, DNAAF1, DNAAF2, DNAAF3, DNAAF4, DNAH11, DNAH5,
DNAH8, DRC4, DYNC2H1, DYNC2I1, E2F4, EVC, EVC2, EZR, FAM149B1, FAM161A, FGF8, FGFR3, FOXH1, FOXJ1, GDF1, GLI1, GLI2, GLIS2, GUCY2D, HNF1A, HYLS1, IFT122, IFT140, IFT172, IFT20,
IFT25, IFT27, IFT43, IFT52, IFT54, IFT56, IFT57, IFT80, IFT81, IFT88, IGF1, IKBKG, IMPDH1, INPP5E, INVS, IQCB1, KCNJ13, KIAA0586, KIAA0753, KIF11, KIF14, KIF7, KPNA3, LCA5, LEFTY2,
LRAT, LRRC56, MAK, MCIDAS, MCM2, MICAL3, MKKS, MKS1, MYO7A, NEK1, NEK4, NEK8, NEK9, NINL, NKX2-5, NME3, NODAL, NOTCH2, NPHP1, NPHP3, NPHP4, NR1H4, OFD1, ORC1, PAFAH1B1,
PAM, PCARE, PCDH15, PCM1, PCNT, PCP4, PDE6D, PIK3CA, PIK3CB, PIK3CD, PIK3CG, PIK3R4, PKD1, PKD2, PKHD1, POC1A, POC1B, PPT1, PRKD1, RAB23, RAB8A, RAF1, RCOR1, RD3, RDH12,
RFX1, RFX3, RHO, RNASE3, RPE65, RPGR, RPGRIP1, RPGRIP1L, SCLT1, SCNN1A, SCNN1B, SCNN1G, SDCCAG8, SGSM3, SLC41A1, SPATA7, STK11, SUFU, TAPT1, TBC1D32, TCTN1, TCTN2, TCTN3, TEKT1, TGFB1,
TMEM107, TMEM138, TMEM216, TMEM231, TMEM237, TMEM67, TNF, TNFSF14, TOPORS, TRIM32, TRRAP, TSC1, TSC2, TTC21B, TTC8, TULP1, TXNDC15, UCN2, UMOD, UNC119, USH1C, USH1G, USH2A, USP35, USP38,
USP8, VHL, WDPCP, WDR11, WDR19, WDR35, WDR5, WHRN, XPNPEP3, ZIC3, ZNF423
